# inferior raphe nucleus

Organism: Danio rerio
Source: Alliance of Genome Resources curated wild-type expression
Aspect: zebrafish anatomy

Hindbrain nucleus that provides descending innervation to the brainstem and spinal cord.  Early in development the inferior raphe nucleus emits rostrally and caudally directed projections. However, in the adult, the long projections inferior raphe nucleus are restricted to posterior.

Genes expressed here (12):
- fev (FEV transcription factor, ETS family member): (Adult, RNA in situ) PMID:17304529
- htr1aa (5-hydroxytryptamine receptor 1A a): (Pharyngula:Prim-5, RNA in situ) PMID:27703173; (Hatching:Long-pec, RNA in situ) PMID:27703173; 1 more
- htr1ab (5-hydroxytryptamine receptor 1A b): (Pharyngula:Prim-25, RNA in situ) PMID:27703173; (Hatching:Long-pec, RNA in situ) PMID:27703173
- htr1b (5-hydroxytryptamine receptor 1B): (Pharyngula:Prim-25, RNA in situ) PMID:27703173; (Hatching:Long-pec, RNA in situ) PMID:27703173
- htr5aa (5-hydroxytryptamine receptor 5Aa): (Hatching:Long-pec, RNA in situ) PMID:27703173; (Pharyngula:Prim-25, RNA in situ) PMID:27703173
- kiss1ra (KISS1 receptor a): (Adult, immunohistochemistry) PMID:31471710
- lmx1ba (LIM homeobox transcription factor 1, beta a): (Hatching:Long-pec, RNA in situ) PMID:23942840; (Larval:Protruding-mouth, RNA in situ) PMID:23942840
- lmx1bb (LIM homeobox transcription factor 1, beta b): (Hatching:Long-pec, RNA in situ) PMID:23942840
- prok2 (prokineticin 2): (Adult, RNA in situ) PMID:20102264
- slc2a3a (solute carrier family 2 member 3a): (Larval:Day 5, RNA in situ) PMID:31507372
- slc6a4a (solute carrier family 6 member 4a): (Larval:Protruding-mouth, RNA in situ) PMID:18839395; (Adult, RNA in situ) PMID:18839395
- tph2 (tryptophan hydroxylase 2 (tryptophan 5-monooxygenase)): (Adult, RNA in situ) PMID:17304529; (Larval:Protruding-mouth, RNA in situ) PMID:15677724; 1 more

Identifier: ZFA:0000366
Synonyms: posterior raphe nucleus
Parent terms: is a hindbrain nucleus; part of raphe nucleus
